Gene list: Lansoprazole
Species: Homo sapiens
Database: Harmonizome dataset CTD Gene-Chemical Interactions
Description: A sulfoxide that has formula C16H14F3N3O2S. (Chemical Entities of Biological Interest Ontology, CHEBI_6375)
Link: http://ctdbase.org/detail.go?type=chem&acc=D064747
Set type: chemical
Association: gene-chemical associations by manual literature curation
Measurement: association by literature curation

Genes (44):
ABCA1, APOE, AQP4, BAK1, BAX, BCL2, BCL2L1, CASP3, CASP8, CASP9, CAT, CGB3, CXCL1, CXCL8, CYP1A1, CYP1A2, CYP2C18, CYP2C19, CYP2C8, CYP2C9, CYP3A4, EGFR, FGF2, FGF21, GAST,
GSTP1, HMOX1, IFNG, KEAP1, LHB, MAPK1, MAPK3, MAPT, MPO, NFE2L2, NR1H2, NR1H3, NR1I2, PHOSPHO1, POMC, PTGS2, SLC22A2, TGFA, TNF
